# failure of blastocyst to hatch from the zona pellucida

Organism: Mus musculus
Source: Mouse Genome Informatics, Mammalian Phenotype annotations of single-gene genotypes

the hatching of the cellular blastocyst from the zona pellucida, the thick solid transparent outer membrane that surrounds the developing ovum and embryo prior to implantation, fails to occur

Genes whose perturbation gives this phenotype (94):
- Aatf (apoptosis antagonizing transcription factor): Aatf<em1(IMPC)J>/Aatf<em1(IMPC)J>
- Afg2b (AFG2 AAA ATPase homolog B): Afg2b<em1(IMPC)Bay>/Afg2b<em1(IMPC)Bay>
- Alg14 (asparagine-linked glycosylation 14): Alg14<tm2b(EUCOMM)Hmgu>/Alg14<tm2b(EUCOMM)Hmgu>
- Atp5f1d (ATP synthase F1 subunit delta): Atp5f1d<em1(IMPC)Bay>/Atp5f1d<em1(IMPC)Bay>
- Aurka (aurora kinase A): Aurka<tm1.2Tvd>/Aurka<tm1.2Tvd> PMID:19075002
- Banf1 (BAF nuclear assembly factor 1): Banf1<em1(IMPC)J>/Banf1<em1(IMPC)J>
- Birc5 (baculoviral IAP repeat-containing 5): Birc5<tm1Vaux>/Birc5<tm1Vaux> PMID:11084331
- Brk1 (BRICK1, SCAR/WAVE actin-nucleating complex subunit): Brk1<Gt(DC0002)Wtsi>/Brk1<Gt(DC0002)Wtsi> PMID:20861187
- Cct7 (chaperonin containing TCP1 subunit 7): Cct7<em1(IMPC)J>/Cct7<em1(IMPC)J>
- Cct8 (chaperonin containing TCP1 subunit 8): Cct8<em1(IMPC)J>/Cct8<em1(IMPC)J>
- Cdc37 (cell division cycle 37): Cdc37<em1(IMPC)J>/Cdc37<em1(IMPC)J>
- Cdca8 (cell division cycle associated 8): Cdca8<tm1Tatn>/Cdca8<tm1Tatn> PMID:18337066
- Cdh1 (cadherin 1): Cdh1<tm5(Cdh2)Kem>/Cdh1<tm5(Cdh2)Kem> PMID:17138661; Cdh1<tm1Cbm>/Cdh1<tm1Cbm> PMID:7846066
- Cdk11b (cyclin dependent kinase 11B): Cdk11b<tm1Vjk>/Cdk11b<tm1Vjk> PMID:15060143
- Cdx2 (caudal type homeobox 2): Cdx2<tm1Fbe>/Cdx2<tm1Fbe> PMID:15788452
- Chek1 (checkpoint kinase 1): Chek1<tm1Sje>/Chek1<tm1Sje> PMID:10859164
- Clptm1 (cleft lip and palate associated transmembrane protein 1): Clptm1<em1(IMPC)Tcp>/Clptm1<em1(IMPC)Tcp>
- Dctn6 (dynactin 6): Dctn6<em1(IMPC)J>/Dctn6<em1(IMPC)J>
- Ddx10 (DEAD box helicase 10): Ddx10<em1(IMPC)Bay>/Ddx10<em1(IMPC)Bay>
- Ddx18 (DEAD box helicase 18): Ddx18<em1(IMPC)Bay>/Ddx18<em1(IMPC)Bay>
- Dhx15 (DEAH-box helicase 15): Dhx15<em1(IMPC)Tcp>/Dhx15<em1(IMPC)Tcp>
- Dhx37 (DEAH-box helicase 37): Dhx37<em1(IMPC)J>/Dhx37<em1(IMPC)J>
- Dpagt1 (dolichyl-phosphate N-acetylglucosaminephosphotransferase 1): Dpagt1<tm1Jxm>/Dpagt1<tm1Jxm> PMID:10536042
- Ebna1bp2 (EBNA1 binding protein 2): Ebna1bp2<em1(IMPC)Tcp>/Ebna1bp2<em1(IMPC)Tcp>
- Ect2 (epithelial cell transforming 2): Ect2<tm1.2Cjd>/Ect2<tm1.2Cjd> PMID:22701760
- Eif2s1 (eukaryotic translation initiation factor 2, subunit 1 alpha): Eif2s1<em1(IMPC)Mbp>/Eif2s1<em1(IMPC)Mbp>
- Eif5b (eukaryotic translation initiation factor 5B): Eif5b<em1(IMPC)J>/Eif5b<em1(IMPC)J>
- Exoc2 (exocyst complex component 2): Exoc2<em1(IMPC)J>/Exoc2<em1(IMPC)J>
- Exosc2 (exosome component 2): Exosc2<em1(IMPC)J>/Exosc2<em1(IMPC)J> PMID:37940010
- Gnl3 (guanine nucleotide binding protein nucleolar 3): Gnl3<Gt(W223E05)Wrst>/Gnl3<Gt(W223E05)Wrst> PMID:17000755
- Gpn1 (GPN-loop GTPase 1): Gpn1<em1(IMPC)J>/Gpn1<em1(IMPC)J>
- Gtpbp4 (GTP binding protein 4): Gtpbp4<em1(IMPC)Tcp>/Gtpbp4<em1(IMPC)Tcp>
- Hspa5 (heat shock protein family A (Hsp70) member 5): Hspa5<tm1.1Alee>/Hspa5<tm1.1Alee> PMID:16847323
- Isy1 (spliceosome associated protein): Isy1<em1(IMPC)J>/Isy1<em1(IMPC)J>
- Kansl3 (KAT8 regulatory NSL complex subunit 3): Kansl3<em1(IMPC)J>/Kansl3<em1(IMPC)J> PMID:38769918
- Kif11 (kinesin family member 11): Kif11<tm1Much>/Kif11<tm1Much> PMID:18474226
- Klf5 (Kruppel-like transcription factor 5): Klf5<Gt(XB751)Byg>/Klf5<Gt(XB751)Byg> PMID:20980403; Klf5<tm1.1Jwel>/Klf5<tm1.1Jwel> PMID:20980403
- Ltv1 (LTV1 ribosome biogenesis factor): Ltv1<em1(IMPC)J>/Ltv1<em1(IMPC)J>
- Mcl1 (myeloid cell leukemia sequence 1): Mcl1<tm1Sjk>/Mcl1<tm1Sjk> PMID:10640272
- Med20 (mediator complex subunit 20): Med20<em1(IMPC)J>/Med20<em1(IMPC)J> PMID:30571656
- Mmachc (methylmalonic aciduria cblC type, with homocystinuria): Mmachc<Gt(AZ0348)Wtsi>/Mmachc<Gt(AZ0348)Wtsi> PMID:24889031
- Nars1 (asparaginyl-tRNA synthetase 1): Nars1<em1(IMPC)Bay>/Nars1<em1(IMPC)Bay>
- Ndc80 (NDC80 kinetochore complex component): Ndc80<em1(IMPC)J>/Ndc80<em1(IMPC)J>
- Nifk (nucleolar protein interacting with the FHA domain of MKI67): Nifk<em1(IMPC)Mbp>/Nifk<em1(IMPC)Mbp>
- Nle1 (notchless homolog 1): Nle1<tm1Cba>/Nle1<tm1Cba> PMID:16611995; Nle1<tm1.2Cota>/Nle1<tm1.2Cota> PMID:24062412
- Nsl1 (NSL1, MIS12 kinetochore complex component): Nsl1<em1(IMPC)J>/Nsl1<em1(IMPC)J>
- Nup155 (nucleoporin 155): Nup155<em1(IMPC)Mbp>/Nup155<em1(IMPC)Mbp>
- Nup205 (nucleoporin 205): Nup205<em1(IMPC)J>/Nup205<em1(IMPC)J>
- Orc6 (origin recognition complex, subunit 6): Orc6<em1(IMPC)J>/Orc6<em1(IMPC)J>
- Parg (poly (ADP-ribose) glycohydrolase): Parg<tm1Tmd>/Parg<tm1Tmd> PMID:15591342
- Pdcd2 (programmed cell death 2): Pdcd2<tm1Jcs>/Pdcd2<tm1Jcs> PMID:20813103
- Pold2 (polymerase (DNA directed), delta 2, regulatory subunit): Pold2<tm1.1(KOMP)Vlcg>/Pold2<tm1.1(KOMP)Vlcg> PMID:36528861
- Polr1d (polymerase (RNA) I polypeptide D): Polr1d<em1(IMPC)J>/Polr1d<em1(IMPC)J>
- Polr2b (polymerase (RNA) II (DNA directed) polypeptide B): Polr2b<em1(IMPC)Bay>/Polr2b<em1(IMPC)Bay>
- Polr2j (polymerase (RNA) II (DNA directed) polypeptide J): Polr2j<em1(IMPC)Bay>/Polr2j<em1(IMPC)Bay>
- Pop5 (processing of precursor 5, ribonuclease P/MRP family (S. cerevisiae)): Pop5<em1(IMPC)J>/Pop5<em1(IMPC)J>
- Prpf4b (pre-mRNA processing factor 4B): Prpf4b<em1(IMPC)J>/Prpf4b<em1(IMPC)J>
- Ranbp2 (RAN binding protein 2): Ranbp2<tm1.1(KOMP)Vlcg>/Ranbp2<tm1.1(KOMP)Vlcg>
- Rbbp4 (retinoblastoma binding protein 4, chromatin remodeling factor): Rbbp4<em1(IMPC)Mbp>/Rbbp4<em1(IMPC)Mbp> PMID:32285100
- Rbbp8 (retinoblastoma binding protein 8, endonuclease): Rbbp8<tm1Whl>/Rbbp8<tm1Whl> PMID:15831459
- Rnpc3 (RNA-binding region (RNP1, RRM) containing 3): Rnpc3<tm1b(EUCOMM)Wtsi>/Rnpc3<tm1b(EUCOMM)Wtsi> PMID:30254136
- Sars1 (seryl-tRNA synthetase 1): Sars1<tm1.1(KOMP)Vlcg>/Sars1<tm1.1(KOMP)Vlcg>
- Scfd1 (Sec1 family domain containing 1): Scfd1<em1(IMPC)Tcp>/Scfd1<em1(IMPC)Tcp>
- Sec61g (SEC61 translocon subunit gamma): Sec61g<em1(IMPC)J>/Sec61g<em1(IMPC)J>
- Smarcb1 (SWI/SNF related BAF chromatin remodeling complex subunit B1): Smarcb1<Gt(OST32815)Lex>/Smarcb1<Gt(OST32815)Lex> PMID:11313485; Smarcb1<tm1Mya>/Smarcb1<tm1Mya> PMID:11263494
- Snapc2 (small nuclear RNA activating complex, polypeptide 2): Snapc2<em1(IMPC)J>/Snapc2<em1(IMPC)J>
- Snrnp70 (small nuclear ribonucleoprotein 70 (U1)): Snrnp70<em1(IMPC)Bay>/Snrnp70<em1(IMPC)Bay>
- Sptb (spectrin beta, erythrocytic): Sptb<em1(IMPC)J>/Sptb<em1(IMPC)J>
- Srfbp1 (serum response factor binding protein 1): Srfbp1<em1(IMPC)J>/Srfbp1<em1(IMPC)J>
- Srrt (serrate RNA effector molecule homolog (Arabidopsis)): Srrt<tm1Bfk>/Srrt<tm1Bfk> PMID:18086880
- Syf2 (SYF2 homolog, RNA splicing factor (S. cerevisiae)): Syf2<Gt(PST25562)Mfgc>/Syf2<Gt(PST25562)Mfgc> PMID:22448250
- Taf1a (TATA-box binding protein associated factor, RNA polymerase I, A): Taf1a<em1(IMPC)Bay>/Taf1a<em1(IMPC)Bay>
- Taf1c (TATA-box binding protein associated factor, RNA polymerase I, C): Taf1c<em1(IMPC)Bay>/Taf1c<em1(IMPC)Bay>
- Taf1d (TATA-box binding protein associated factor, RNA polymerase I, D): Taf1d<em1(IMPC)Bay>/Taf1d<em1(IMPC)Bay>
- Tgs1 (trimethylguanosine synthase 1): Tgs1<tm1.2Jkr>/Tgs1<tm1.2Jkr> PMID:22982455
- Thoc1 (THO complex 1): Thoc1<tm1Dwg>/Thoc1<tm1Dwg> PMID:16705185
- Ticrr (TOPBP1-interacting checkpoint and replication regulator): Ticrr<em1(IMPC)Bay>/Ticrr<em1(IMPC)Bay>
- Tmx2 (thioredoxin-related transmembrane protein 2): Tmx2<tm1.1(KOMP)Vlcg>/Tmx2<tm1.1(KOMP)Vlcg>
- Tomm20 (translocase of outer mitochondrial membrane 20): Tomm20<em1(IMPC)J>/Tomm20<em1(IMPC)J> PMID:32376682
- Tsen54 (tRNA splicing endonuclease subunit 54): Tsen54<em1(IMPC)J>/Tsen54<em1(IMPC)J>
- Tshz2 (teashirt zinc finger family member 2): Tshz2<Tn(sb-lacZ,GFP)T1.67Jtak>/Tshz2<Tn(sb-lacZ,GFP)T1.67Jtak> PMID:14645530
- Tubgcp4 (tubulin, gamma complex component 4): Tubgcp4<em1(IMPC)J>/Tubgcp4<em1(IMPC)J>
- Txn1 (thioredoxin 1): Txn1<tm1Mmt>/Txn1<tm1Mmt> PMID:8812119
- U2af2 (U2 small nuclear ribonucleoprotein auxiliary factor (U2AF) 2): U2af2<em1(IMPC)J>/U2af2<em1(IMPC)J>
- Usp17lc (ubiquitin specific peptidase 17-like C): Usp17lc<tm1Khb>/Usp17lc<tm1Khb> PMID:22984479
- Utp4 (UTP4 small subunit processome component): Utp4<em1(IMPC)J>/Utp4<em1(IMPC)J>
- Vav1 (vav guanine nucleotide exchange factor 1): Vav1<tm1Bbd>/Vav1<tm1Bbd> PMID:7828581
- Vezt (vezatin, adherens junctions transmembrane protein): Vezt<tm1.1Smc>/Vezt<tm1.1Smc> PMID:17452094
- Ykt6 (YKT6 v-SNARE homolog (S. cerevisiae)): Ykt6<em1(IMPC)J>/Ykt6<em1(IMPC)J>
- Zc3h4 (zinc finger CCCH-type containing 4): Zc3h4<em1(IMPC)Mbp>/Zc3h4<em1(IMPC)Mbp> PMID:33246328
- Zfp407 (zinc finger protein 407): Zfp407<em1(IMPC)J>/Zfp407<em1(IMPC)J>
- Zfp622 (zinc finger protein 622): Zfp622<em1(IMPC)J>/Zfp622<em1(IMPC)J>
- Zfp830 (zinc finger protein 830): Zfp830<tm1Cota>/Zfp830<tm1Cota> PMID:15988037
- Znhit2 (zinc finger, HIT domain containing 2): Znhit2<em1(IMPC)J>/Znhit2<em1(IMPC)J> PMID:39194072

Identifier: MP:0003694
Parent terms: is a abnormal blastocyst hatching
